# Abnormal Pulmonary Alveolus Epithelial Cell Morphology MP:0002273

Organism: Mus musculus
Source: Enrichr library MGI Mammalian Phenotype Level 4 2024
Set type: genes associated with a phenotype
Resource: http://www.informatics.jax.org/

Genes (13):
Nfib, S1pr3, Epas1, Sftpc, Cited2, Bid, Nr3c1, Ace2, Cby1, Trip11, Nkx2-1, Hspa5, Trps1
